Organism: Homo sapiens
Source: HGNC gene groups

Members (2):
- FLYWCH1 (FLYWCH-type zinc finger 1)
- FLYWCH2

Gene group: FLYWCH family
FLYWCH is a distinct DNA-binding family known to have originated from the Mutator transposase. References: PMID:20457878, PMID:36960413.
Identifier: HGNC group 3468
Parent terms: subgroup of DNA transposon derived genes
